Organism: Homo sapiens
Source: Probes & Drugs

Targets (5):
- FBXO3 (F-box protein 3): biochemical pActivity 4.75
- RAD52 (RAD52 DNA repair protein): biochemical pActivity 4.63
- FFP: biochemical pActivity 4.94
- ALDOA (aldolase, fructose-bisphosphate A): biochemical pActivity 4.5
- RECQL (RecQ like helicase): biochemical pActivity 4.5

Compound: PD158772
